Organism: Rattus norvegicus
Source: Gene Ontology annotations
Aspect: molecular function
Evidence codes: IBA biological aspect of ancestor; IDA direct assay; IEA electronic annotation; ISO sequence orthology; TAS traceable author statement

Genes annotated directly (1):
- Ftcd: enables, TAS PMID:12160147; IDA PMID:9677387; IEA; IBA; 1 more

GO term: glutamate formimidoyltransferase activity
Catalysis of the reaction: 5-formimidoyltetrahydrofolate + L-glutamate = tetrahydrofolate + N-formimidoyl-L-glutamate.
Identifier: GO:0030409
Synonyms: glutamate formiminotransferase activity
Parent terms: is a hydroxymethyl-, formyl- and related transferase activity
